Organism: Homo sapiens
Source: Enrichr library Rummagene transcription factors
Set type: gene sets mined from supplementary tables of open-access papers
Resource: https://rummagene.com/

Genes (28):
ALDH2, AXIN2, BCAM, C4A, C4B, C4B_2, CASP8, CDC25A, CTSK, CTSS, ERBB2, GNRH1, GRK4, HCN3, HSD17B1, IL27, KIF11, LTA, MAPK3, MLX, PNMT, PPIL3, PSMA4, PTPN22, SSR2,
TNF, VDR, WNT3

Set: PMC10115892-41467 2023 37729 MOESM4 ESM.xlsx-Supplementary Data 22-Supplementary Data 22 Multivariate Longevity Phenome-Wide Association Studies Of Top Drug-Target MR Genes FinnGen Release 5 NR3C2
Study: PMC10115892
